FAD transmembrane transporter activity
Sus scrofa, Gene Ontology annotations

Enables the directed movement of flavin-adenine dinucleotide (FAD) from one side of a membrane to the other. FAD forms the coenzyme of the prosthetic group of various flavoprotein oxidoreductase enzymes, in which it functions as an electron acceptor by being reversibly converted to its reduced form.

Identifier: GO:0015230
Synonyms: flavin adenine dinucleotide transmembrane transporter activity; flavin-adenine dinucleotide transmembrane transporter activity
Parent terms: is a nucleotide transmembrane transporter activity
Aspect: molecular function
Evidence codes: IBA biological aspect of ancestor; IEA electronic annotation

Genes annotated directly (2):
- SLC25A17 (solute carrier family 25 member 17): enables, IBA
- SLC25A32 (solute carrier family 25 member 32): enables, IBA; IEA
